GO term: receptor decoy activity
Species: Rattus norvegicus
Database: Gene Ontology annotations
Description: Binding and sequestering a specific receptor ligand to prevent it from binding to its regular receptor.
Identifier: GO:0140319
Synonyms: decoy receptor
Parent terms: is a molecular sequestering activity
Aspect: molecular function
Evidence codes: IEA electronic annotation; ISO sequence orthology; ISS sequence or structural similarity

Genes annotated directly (6):
- Ackr2 (atypical chemokine receptor 2): enables, ISS; ISO
- Ctla4 (cytotoxic T-lymphocyte-associated protein 4): enables, IEA; ISO
- Npr3 (natriuretic peptide receptor 3): enables, ISO
- Trem1 (triggering receptor expressed on myeloid cells 1): enables, ISO
- Ackr5 (atypical chemokine receptor 5): enables, ISS; ISO
- Tnfrsf22 (tumor necrosis factor receptor superfamily, member 22): enables, ISO
